Organism: Canis lupus familiaris
Source: Gene Ontology annotations
Aspect: cellular component
Evidence codes: IEA electronic annotation

Genes annotated directly (3):
- HNF1A (HNF1 homeobox A): located in, IEA
- HNRNPL (heterogeneous nuclear ribonucleoprotein L): located in, IEA
- TBP (TATA-box binding protein): located in, IEA

Further genes annotated to more specific terms (8):
SLC2A1, CCNA2, STPG4, RIF1, TET3, STPG1, METTL23, AKAP8

GO term: pronucleus
The nucleus of either the ovum or the spermatozoon following fertilization. Thus, in the fertilized ovum, there are two pronuclei, one originating from the ovum, the other from the spermatozoon that brought about fertilization; they approach each other, but do not fuse until just before the first cleavage, when each pronucleus loses its membrane to release its contents.
Identifier: GO:0045120
Parent terms: is a nucleus
Child terms with annotated genes: female pronucleus (9); male pronucleus (7)
